Gene set: abnormality of skin pigmentation
Species: Homo sapiens
Database: Harmonizome dataset HPO Gene-Disease Associations
Description: An abnormality of the pigmentation of the skin. (Human Phenotype Ontology, HP_0001000)
Link: http://compbio.charite.de/hpoweb/showterm?id=HP:0001000
Set type: phenotype
Association: gene-phenotype associations by mapping disease genes to disease phenotypes
Measurement: association by data aggregation

Genes (273):
FANCM, EDA, FOS, FGFR2, MT-ND1, KRT10, KITLG, FANCG, GJB3, MEN1, PPOX, LMNA, NOP10, LIG4, BSCL2, SPINK5, FGF3, CBS, PANK2, CDH3, PSMB8, PRKAR1A, MT-TW, IGHV4-34, SLC45A2,
AKT1, COX7B, MT-ND5, KIT, IRF5, SOS1, KAT6B, ACP5, MT-TS2, MT-ND4, FLNA, MT-TS1, MC1R, EDN3, ERF, PAX3, UBE2A, MLPH, NSUN2, BUB3, BANF1, B4GALT7, TRAF6, RAD51C, GBA1,
PCNT, HAMP, CACNA1F, MAP2K2, ANTXR1, GJB2, MT-ND6, TFR2, MITF, CDKN2A, PMS2, DTNBP1, PRDM16, NRAS, NBN, FKBP10, ALDH3A2, UVSSA, CTNS, MSH2, IKBKG, HPS5, TINF2, NDN, AP3B1,
KLLN, HMGA2, POLH, ATP2A2, MT-TH, TMC6, MSH6, TERC, CTSC, MT-TQ, HGD, FANCE, MAP2K1, AAAS, SMARCAL1, FANCA, KCNAB2, OCRL, NOTCH3, BRAF, CDKN2B, MT-TL1, SLC17A5, PDGFRB, SLC6A19,
UBE3A, PALB2, HPS4, FANCD2, ALAS2, A2ML1, RAF1, CRX, DKC1, FANCC, LIFR, ABCD1, MMP2, GMPPA, LBR, GNA11, ZMPSTE24, BTK, GNAS, RECQL4, HLA-DRB1, TNFRSF11B, NHP2, APC, NR0B1,
MYO5A, KIAA0319L, CASR, PORCN, SLC40A1, TSC2, KRT5, SLCO1B1, KRT1, SDHA, PIK3CA, WRAP53, PAX6, HFE, COL3A1, FGFR3, LYST, KRT14, TP63, GABRD, MT-CO2, POT1, TWIST2, CYBA, PLCG2,
OCA2, KRAS, USB1, UROS, ABCB6, HRAS, SRD5A3, TNFRSF1A, ABCC6, MVK, GJB6, NLRP1, ERCC8, MT-TF, TUBGCP6, MFRP, SPRED1, BUB1, SLCO1B3, RTEL1, SDHB, TERT, GNAQ, APOE, FANCL,
TYR, CHM, ERCC4, ELOVL4, HJV, NF1, SLX4, AIP, SOX10, PROC, FANCB, MT-CO3, LAMTOR2, COL7A1, MC2R, CDKL5, SEC23A, ANTXR2, FERMT1, HLA-DQB1, ADAR, NCF4, BUB1B, CEP57, SNRPN,
PDE4D, PTPN11, EDNRB, MT-CO1, TCF4, RBM28, HPS1, B3GALT6, NCF1, MPL, ERCC3, CCR6, HLA-B, TYRP1, DST, CPOX, HPS6, AGPAT2, RIT1, SNAI2, NCF2, PAH, SDHC, PTEN, RAB27A,
CCN2, CHRNA7, PTCH1, CTC1, BLM, BRIP1, MLH1, PDGFRA, FANCF, ERCC6, SDHD, GPR143, CDK4, CAV1, IDUA, MECP2, PROS1, BRCA2, SEMA4A, LEMD3, STK11, EPG5, BLOC1S6, CYP11A1, UROD,
HCCS, MRAP, ATP7A, NOD2, AIRE, DNASE1L3, INSR, CDKN2D, TMC8, PTPN22, EDAR, XPC, ALAD, BLOC1S3, FANCI, CYBB, SKI, TSC1, EDARADD, GJB4, CYP11B1, MMP14, CARD14
